# TEK-related primary glaucoma

Organism: Homo sapiens
Source: GenCC gene-disease validity submissions

Genes (1):
- TEK (TEK receptor tyrosine kinase): definitive (autosomal dominant, ClinGen) PMID:18425120 PMID:25202984

Identifier: MONDO:0800182
